Organism: Homo sapiens
Source: KEA3, PhosphoSitePlus 2021 library
Content: substrates from PhosphoSitePlus

Substrates (1):
MAP1S

Kinase: CDKL2 (cyclin dependent kinase like 2)
